KIF15 (Homo sapiens): relations recorded in curated interaction databases

KIF15 interacts with AMOT (BioGRID) [PMID 34079125]; ANAPC2 (BioGRID) [PMID 34079125]; ANKFY1 (BioGRID) [PMID 34079125]; AR (BioGRID) [PMID 33277366]; ATG16L1 (BioGRID) [PMID 37689310]; CANX (IntAct/BioGRID) [PMID 30021884]; CD2AP (IntAct/BioGRID) [PMID 26496610]; CEP126 (IntAct/BioGRID/HPRD) [PMID 16169070]; CHD3 (IntAct/BioGRID/HPRD) [PMID 16169070]; CLIP1 (BioGRID) [PMID 34079125]; CLTA (BioGRID) [PMID 34079125]; CLTB (BioGRID) [PMID 34079125]; COP1 (BioGRID) [PMID 37689310]; CUL4A (BioGRID) [PMID 30945288]; CUL4B (IntAct/BioGRID) [PMID 26496610]; DCTN2 (BioGRID) [PMID 34079125]; DEK (IntAct/BioGRID) [PMID 30021884, 34280614]; DGCR8 (IntAct/BioGRID) [PMID 26496610]; DMD (IntAct/BioGRID) [PMID 26496610]; E2F1 (BIND) [PMID 12808131]; ELMO3 (IntAct/BioGRID) [PMID 26496610]; EZR (BioGRID) [PMID 34079125]; FAM9C (BioGRID) [PMID 33961781]; FANCG (IntAct/BioGRID) [PMID 26496610]; GBF1 (BioGRID) [PMID 31519766].
KIF15 interacts with GNB2 (BioGRID) [PMID 37689310]; GORASP1 (BioGRID) [PMID 34079125]; HDAC1 (BioGRID) [PMID 34709266]; HERC2 (BioGRID) [PMID 29511261]; HNF4A (BIND) [PMID 14988562]; HSP90B1 (IntAct/BioGRID) [PMID 30021884]; IMPDH2 (BioGRID) [PMID 34079125]; INPPL1 (BioGRID) [PMID 22863883]; ISCA1 (BioGRID) [PMID 33961781]; KDM1A (BioGRID) [PMID 34079125, 34709266]; KIAA1143 (IntAct/BioGRID) [PMID 26496610]; KIFBP (IntAct/BioGRID) [PMID 26496610, 28514442, 33961781]; KRT18 (BioGRID) [PMID 34079125]; KRT19 (BioGRID) [PMID 34079125]; KRT8 (BioGRID) [PMID 34079125]; KXD1 (BioGRID) [PMID 33961781]; LRBA (BioGRID) [PMID 22863883]; LRPPRC (BioGRID) [PMID 35831314]; MAP1LC3A (IntAct/BioGRID/HPRD) [PMID 16169070]; MAPRE3 (BioGRID) [PMID 34079125]; MAX (BIND) [PMID 12808131]; MCC (BioGRID) [PMID 33961781]; MED6 (IntAct/BioGRID) [PMID 26496610]; MKI67 (IntAct/DIP/BioGRID/HPRD) [PMID 10878014]; MLF2 (BioGRID) [PMID 22863883].
KIF15 interacts with MPDZ (BioGRID) [PMID 33961781]; MRI1 (IntAct/BioGRID) [PMID 26496610]; MRPL44 (IntAct/BioGRID) [PMID 26496610]; MYC (BIND/BioGRID) [PMID 12808131, 35013218]; NDC80 (BioGRID) [PMID 34079125]; NEK4 (IntAct/BioGRID) [PMID 25798074]; NTRK1 (BioGRID) [PMID 25921289]; PCM1 (BioGRID) [PMID 34079125]; PEX14 (BioGRID) [PMID 34079125]; PFN1 (BioGRID) [PMID 34079125]; PHF21A (BioGRID) [PMID 34709266]; PHLPP1 (BioGRID) [PMID 33397691]; PHYHIP (IntAct/BioGRID) [PMID 26186194, 28514442, 33961781]; PISD (IntAct/BioGRID) [PMID 26496610]; PPM1B (IntAct/BioGRID) [PMID 27880917]; PPP2R5E (BioGRID) [PMID 35831314]; PTGES3 (BioGRID) [PMID 33961781]; RET (BioGRID) [PMID 34079125]; RPP30 (BioGRID) [PMID 22863883]; SEPTIN10 (BioGRID) [PMID 34079125]; STAM2 (BioGRID) [PMID 22863883]; SYNC (IntAct/BioGRID) [PMID 28514442, 33961781]; TAF1 (BIND) [PMID 12808131]; TLE2 (BioGRID) [PMID 37689310]; TRIM36 (BioGRID) [PMID 34079125].
KIF15 interacts with TRIM67 (BioGRID) [PMID 36215168]; UPF2 (IntAct/BioGRID) [PMID 26496610]; USP14 (BioGRID) [PMID 33277366]; USP15 (BioGRID) [PMID 29299163, 33378683]; VIM (IntAct/BioGRID/HPRD) [PMID 16169070]; VIRMA (BioGRID) [PMID 29507755]; ZRANB1 (BioGRID) [PMID 35944360].